Organism: Homo sapiens
Source: Human Phenotype Ontology gene annotations

Genes with this phenotype in their diseases (1):
- POR (cytochrome p450 oxidoreductase): Congenital adrenal hyperplasia due to cytochrome P450 oxidoreductase deficiency (ORPHA:95699, frequent)

Phenotype: Abnormal response to human chorionic gonadotrophin stimulation test
An anomalous response to intravenous stimulation by human chorionic gonadotrophin. Stimulation with hCG stimulates testicular Leydig cells to secrete androgens via the Leydig hormone receptors.
Identifier: HP:0031083
Synonyms: Abnormal response to hCG stimulation test
Parent terms: is a Abnormal response to endocrine stimulation test
